cytoplasm protein quality control
Candidozyma auris, Gene Ontology annotations

The chemical reactions and pathways resulting in the breakdown of misfolded proteins in the cytoplasm, which are either targeted to cytoplasmic proteasomes for degradation or protected by chaperones to shield thermosensitive proteins from degradation until conditions allow disaggregation and refolding.

Identifier: GO:0140455
Parent terms: is a protein quality control for misfolded or incompletely synthesized proteins
Child terms with annotated genes: cytoplasm protein quality control by the ubiquitin-proteasome system (3)
Aspect: biological process
Evidence codes: IEA electronic annotation

Genes annotated directly (1):
- B9J08_005368: acts upstream of or within, IEA

Further genes annotated to more specific terms (3):
- B9J08_002160
- B9J08_003689
- B9J08_004363
